Organism: Homo sapiens
Source: Enrichr library BioPlex 2017
Set type: proteins that physically interact with the named protein or belong to its complex
Resource: http://bioplex.hms.harvard.edu/

Genes (10):
- AURKA (aurora kinase A)
- SH3GL3 (SH3 domain containing GRB2 like 3, endophilin A3)
- AZU1 (azurocidin 1)
- GPX7 (glutathione peroxidase 7)
- ARHGAP8 (Rho GTPase activating protein 8)
- SGF29 (SAGA complex associated factor 29)
- TPTE2 (transmembrane phosphoinositide 3-phosphatase and tensin homolog 2)
- DPPA4 (developmental pluripotency associated 4)
- SH3GL2 (SH3 domain containing GRB2 like 2, endophilin A1)
- C8G (complement C8 gamma chain)

Set: SH3GL1
